Uterine_Luo05_83genes_2Hr
Homo sapiens, GeneSigDB

TABLE 2a. Categorical list of differentially expressed genes in MSMC treated with GnRHa (2h) compared with TGF-  type II receptor antisense-pretreated cells GnRHa 2 h vs. TGF- RII antisense (P < 0.001)

Tissue: Uterine
Study organism: Human
Platform: affy_HG-U95A
Source paper: PMID 15604209, Table2a1

Genes (77):
ABCC10 ADGRB2 BBS4 BDNF BET1 BRD3 BRD8 CAPZA2 CASP7 CCHCR1 CLUH CNOT9 CTF1 CUL9 CYP3A43 DDC DST EIF5B EOLA2 EPHX1 ERI3 ETHE1 FUBP3 GLB1L2 GPSM2
GUCY1A2 HSF1 HTR2B IFNAR2 IGF2BP3 JAG1 JRK KEAP1 LMO2 LRRC23 LSM1 LTB MAN1A1 MAP4K5 MOCS3 MPZ MRPL58 MRTFA MYLK NCOR2 NDUFB8 NEFM NEURL4 OLR1 OVGP1
PFDN4 PHC2 PKN2 POLR2F POU6F1 PRKCH PRR3 PSMA6 PXDC1 RAB11A RAB27A RAB29 RANBP1 RBBP6 RREB1 SCGB2A2 SFN SLC16A3 SMPD1 SMURF1 SORBS2 ST14 SUPT6H TAF1 TFEC
TIMP1 ZBTB20
